Organism: Homo sapiens
Source: ChEA3, GTEx co-expression library
Content: the 300 genes whose expression follows the factor's most closely across GTEx samples

Co-expressed genes (300):
ALS2, TMEM178A, PAX6, SRRM3, ZIC2, TMEM145, RPAP2, ZIC3, TMEM266, CHN2, PPFIA4, CNPY1, EN2, KCNK9, SRRM4, MYT1, ADAM22, ZIC5, FGF17, GPR137C, ZIC4, GRIK2, VSX1, SLC35F4, CACNA1A,
KCNC1, GABRD, UNCX, CAMK4, TRIM67, TFAP2E, GRM1, BARHL2, SCN2A, UBAP1L, ZBTB18, NEUROD1, KCND2, CLVS2, CRTAM, LINC02054, SPTBN4, NRXN2, SHF, TIAM1, MMP24, MTCL1, OIP5-AS1, ETV1, PRRT2,
XKR7, FSTL5, CCDC175, PAK5, GABRA6, RGS11, SLC8A2, TRIM9, BARHL1, RAB26, AKAIN1, ENO2, RBFOX3, RNF112, CAMKK2, CCNP, CBLN1, RIT2, GRM4, POLR3F, NRXN3, ELAVL3, PRR35, ADAM20P1, NREP,
KCNA1, MIR124-1HG, CA10, AMER3, CALN1, ZNF382, STXBP5L, TLX3, LINC00304, NPTX1, DIRAS2, ZFYVE28, ZIC1, STRC, GRIN2C, KCTD6, SH3GL2, PCLO, KCTD2, NEUROD2, BRICD5, LZTS3, WSCD2, MEGF11, GLCE,
TMC2, PKD1, PLK5, TMEM132E, ADAM11, MCF2L, SYT2, ZNF521, CKMT1B, MTCL2, SMG1P7, PHEX-AS1, SLC6A7, TRIM3, CBLN3, ACAP3, PCDHGC4, PURG, ANK3, TUBB4A, SYT4, CDH22, PCDHA8, GRIA4, STXBP1,
CACNG2, SLC12A5, VAX2, CROCCP3, MAB21L1, LINC02693, KLHL3, GPR158, SHISA8, RNF144A, ZNF549, DISP2, FAM131C, ZNF285, ZNF702P, TRIM46, MDGA1, LINC01772, GALNT9, PPIP5K1, PSD3, PVALEF, MAST1, GACAT2, IGLON5,
KCNT1, SRGAP3, CNKSR2, SYNGR1, MICAL2, RHBDL1, TLE2, OTX2, ATP2B2, CAMK2B, UNC80, TMEM120B, FGF9, KCNAB3, KIAA0513, FBXO44, C20orf204, CADM3, KCTD8, TDRKH-AS1, B4GALNT1, ZBTB41, ABCG4, TMEM151B, DAB2IP,
RELN, KIAA0087, OR1F1, PCBP4, ATP6V1G2, VN1R1, TBC1D24, PTPRR, FGF3, CERS5, MAPK8IP3, CDH18, PPM1H, DFFB, L1CAM, CRTC1, ZNF461, CARMIL3, HTR5A, DGCR5, LRRC74BNL, STX1B, SLC35F3, SS18L1, SPIN3,
NPFFR1, CACNB4, C2CD5, IGSF21, RIMS1, CLK4, ZP2, KLC2, MADD, RUNX1T1, TNFRSF25, GPR83, VWC2, RUFY2, RASGEF1C, ZNF547, LINC02060, ADD2, PDZD7, SNAP25, TRPM3, YPEL4, ZNF721, KRTAP5-AS1, ZNF781,
SAMD14, CXXC5, SBK1, STARD4-AS1, CDH10, LINC02010, SEZ6, TMEM161B-DT, PWAR6, LINC02110, PPP2R5B, CELSR3, IQSEC3, SCRT2, HECTD4, FAM131B, OPCML, PKIB, CHD7, NMNAT2, PCDHA5, RBM4B, CDH15, KCNJ3, USP45,
MAGEE2, BRSK2, LCN8, NDRG4, GALNT13, RTN4R, POLB, GPR162, GABRB2, CACNA1B, RASGRF1, RIPPLY2, NDRG3, TAS2R4, GRAMD1B, MICAL3, SKOR1, FOXD4, CCDC177, PAXIP1, CLASP2, BSN, DNM3, BEND6, ARK2C,
VPS53, ASIC3, ARHGAP21, ZNF157, SYT9, FAT2, CROCCP2, SALL2, ZNF286B, ZNF493, GOLGA7B, HTR5A-AS1, NRG4, SPOCK1, SPOCK2, NDST3, SLC10A5, SPTAN1, KLC1, CADPS2, ARHGEF33, PHYHIP, C20orf203, ACTL6B, RAB37

Transcription factor: ZNF30 (zinc finger protein 30)
